Organism: Caenorhabditis elegans
Source: WormCat

Genes (52):
- C02D5.4 (Glutathione S-transferase omega)
- F55A11.6 (GST C-terminal domain-containing protein)
- F56A4.3 (GST N-terminal domain-containing protein)
- F56A4.4 (GST N-terminal domain-containing protein)
- gst-1 (Glutathione S-transferase P)
- gst-10 (Glutathione S-transferase P 10;glutathione transferase)
- gst-12 (glutathione transferase)
- gst-15 (glutathione transferase)
- gst-16 (glutathione transferase)
- gst-17 (glutathione transferase)
- gst-18 (glutathione transferase)
- gst-19 (glutathione transferase)
- gst-2 (Glutathione S-transferase 2)
- gst-20 (glutathione transferase)
- gst-21 (glutathione transferase)
- gst-22 (glutathione transferase)
- gst-23 (Glutathione S-transferase)
- gst-24 (glutathione transferase)
- gst-25 (Glutathione S-transferase)
- gst-26 (glutathione transferase)
- gst-27 (glutathione transferase)
- gst-28 (glutathione transferase)
- gst-29 (glutathione transferase)
- gst-3 (Glutathione S-transferase 3)
- gst-30 (glutathione transferase)
- gst-31 (glutathione transferase)
- gst-32 (glutathione transferase)
- gst-33 (glutathione transferase)
- gst-34 (glutathione transferase)
- gst-35 (glutathione transferase)
- gst-36 (putative glutathione S-transferase gst-36)
- gst-37 (glutathione transferase)
- gst-38 (glutathione transferase)
- gst-39 (glutathione transferase)
- gst-40 (Glutathione S-transferase)
- gst-41 (glutathione transferase)
- gst-43 (maleylacetoacetate isomerase)
- gst-44 (Glutathione S-transferase omega)
- gst-5 (glutathione transferase;putative glutathione S-transferase 5)
- gst-6 (putative glutathione S-transferase 6)
- gst-7 (putative glutathione S-transferase 7)
- gst-8 (putative glutathione S-transferase 8)
- gst-9 (putative glutathione S-transferase 9)
- gstk-1 (Glutathione S-transferase kappa 1)
- gstk-2 (Glutathione s-transferase kappa 2)
- gsto-2 (putative glutathione transferase omega-2)
- gsto-3 (GST N-terminal domain-containing protein;Glutathione-dependent dehydroascorbate reductase)
- T07E3.3 (DSBA-like thioredoxin domain-containing protein)
- W10C8.4 (GST C-terminal domain-containing protein;Glutathione S-transferase)
- Y105E8B.9 (Beta-glucuronidase)
- Y45G12C.3 (GST N-terminal domain-containing protein)
- Y53G8B.1 (maleylacetoacetate isomerase)

Category: Stress response: GST
